# UAUACCA

Organism: Arabidopsis thaliana
Source: miEAA, miRBase Seed family mature

microRNAs (1):
- ath-miR5017-3p
